Organism: Mus musculus
Source: Gene Ontology annotations
Aspect: biological process
Evidence codes: IDA direct assay; IEA electronic annotation; IMP mutant phenotype

Genes annotated directly (4):
- Dnmt3a (DNA methyltransferase 3A): involved in, IEA
- Dnmt3b (DNA methyltransferase 3B): acts upstream of or within, IDA PMID:27856912 | involved in, IEA
- Dnmt3c (DNA methyltransferase 3C): acts upstream of or within, IDA PMID:27856912 | involved in, IEA
- Spocd1 (SPOC domain containing 1): involved in, IMP (has input Rasgrf1) PMID:32674113

Further genes annotated to more specific terms (14):
Ddx4 Dnmt3l Fkbp6 Gm52993 Mael Mov10l1 Piwil2 Piwil4 Spin1 Tdrd1 Tdrd12 Tdrd5 Tdrd9 Tex15

GO term: gene silencing by piRNA-directed DNA methylation
A small RNA-based gene silencing process in which Piwi-associated RNAs (piRNAs) guide de novo DNA methylation. This results in a heterochromatin assembly, a chromatin conformation that is refractory to transcription.
Identifier: GO:0141176
Parent terms: is a DNA methylation-dependent constitutive heterochromatin formation; is a piRNA-mediated heterochromatin formation
Child terms with annotated genes: transposable element silencing by piRNA-mediated DNA methylation (17)
